Organism: Homo sapiens
Source: Enrichr library SubCell BarCode
Set type: proteins located in a subcellular compartment
Resource: http://www.subcellbarcode.org/

Genes (172):
CEBPB, SMC5, SCAF11, ATRX, KAT7, CHERP, KHDRBS3, HMGN1, STAG2, PAX6, LMNA, NSMCE2, JADE2, EHMT1, MPHOSPH8, SLF2, RGPD3, CPSF1, DDX49, CPSF4, NUP50, TRIM39, WDR33, JUNB, CIPC,
PHRF1, CENPF, VIRMA, PDS5B, ZNF148, PRDM11, SYF2, SAMD1, KIF22, SMARCA4, WTAP, ZBTB33, ZNF280D, CBX1, FIP1L1, TBP, CABIN1, MFAP1, KIF20A, NSMCE1, WDR89, ZNF638, MEAF6, CWC25, LCOR,
CHAF1B, MGA, KDM5A, CHAMP1, SRFBP1, YLPM1, RNF169, C5orf24, HCFC2, KCTD18, NSMCE3, ZC3H18, MDC1, RANBP2, TMEM266, DEDD, HMGA1, CBX5, PPM1D, USPL1, ING4, SMU1, PROX1, REV1, NIPBL,
KDM5B, KDM2A, SETD5, PHF3, EHMT2, TEAD1, CHAF1A, PHF20L1, NUP58, RAD18, CCDC71L, ZMYM4, MAU2, MTA1, ING5, SENP7, SRCAP, MAF, STAG1, TINF2, TTC14, ZNF740, ZC3H13, NFIL3, HMGN2,
FOSB, BPTF, PAXBP1, NKTR, LRIF1, ZMAT2, ZFHX3, SMC1A, TARDBP, RAE1, WIZ, ADNP2, MAFG, PSIP1, RIF1, RPRD2, NSMCE4A, DGCR6L, CEBPG, NSD3, IK, DDX39B, BTNL9, BRD2, DDX39A,
BCOR, TRIM41, PGM5, CDYL, NUP54, CBLL1, POLR1F, JADE1, NFIX, RRP9, SETD2, TERF1, SIMC1, RCC1, SNIP1, HMGN3, ATF2, PHF1, HMG20A, NUP153, NCOA5, TMPO, HLTF, RBM12B, HMGA2,
SYMPK, RAD21, POLR2A, AKAP8, JUN, HNRNPH1, BNC2, FUBP3, ZNF384, PARN, KIAA1958, CSTF3, RBM15, ZSWIM9, CDCA5, HELLS, MLLT10, CREB5, POGZ, ZMYM3, CPSF2, SMC6

Set: U251 Nuclear N2 30609389
